GO term: smooth muscle tissue development
Species: Gallus gallus
Database: Gene Ontology annotations
Description: The process whose specific outcome is the progression of smooth muscle over time, from its formation to the mature structure.
Identifier: GO:0048745
Parent terms: is a muscle tissue development
Child terms with annotated genes: aorta smooth muscle tissue morphogenesis (2); kidney smooth muscle tissue development (1)
Aspect: biological process
Evidence codes: IBA biological aspect of ancestor; IEA electronic annotation

Genes annotated directly (1):
- FOXP2 (forkhead box P2): involved in, IBA

Genes annotated directly: involved in, IEA (7):
- SHH (sonic hedgehog)
- PTCH1 (patched 1)
- ITGA8 (integrin subunit alpha 8)
- BMP4 (bone morphogenetic protein 4)
- STRA6 (stimulated by retinoic acid 6)
- SMO (smoothened, frizzled class receptor)
- NPR2 (natriuretic peptide receptor 2)

Further genes annotated to more specific terms (3):
- MYLK (myosin light chain kinase)
- OSR1 (odd-skipped related transciption factor 1)
- PROX1 (prospero homeobox 1)
